# TWEAK regulation of gene expression

Organism: Homo sapiens
Source: Enrichr library BioPlanet 2019
Set type: genes taking part in a curated pathway
Resource: https://tripod.nih.gov/bioplanet/

Genes (27):
- CCL3 (C-C motif chemokine ligand 3)
- VCAM1 (vascular cell adhesion molecule 1)
- CCL2 (C-C motif chemokine ligand 2)
- SMAD1 (SMAD family member 1)
- SP7 (Sp7 transcription factor)
- CXCL8 (C-X-C motif chemokine ligand 8)
- SERPINE1 (serpin family E member 1)
- SPP1 (secreted phosphoprotein 1)
- MMP16 (matrix metallopeptidase 16)
- BGLAP (bone gamma-carboxyglutamate protein)
- CXCL10 (C-X-C motif chemokine ligand 10)
- COL1A1 (collagen type I alpha 1 chain)
- F3 (coagulation factor III, tissue factor)
- TNFSF12 (TNF superfamily member 12)
- RUNX2 (RUNX family transcription factor 2)
- IL6 (interleukin 6)
- MMP9 (matrix metallopeptidase 9)
- TNF (tumor necrosis factor)
- MMP1 (matrix metallopeptidase 1)
- SOST (sclerostin)
- ICAM1 (intercellular adhesion molecule 1)
- CCL5 (C-C motif chemokine ligand 5)
- CXCL12 (C-X-C motif chemokine ligand 12)
- BCL2L1 (BCL2 like 1)
- TNFSF11 (TNF superfamily member 11)
- BCL2L2 (BCL2 like 2)
- TNFRSF12A (TNF receptor superfamily member 12A)
